Compound: NIZOFENONE
Species: Homo sapiens
Database: Probes & Drugs

Targets (4):
- CHRNA4 (cholinergic receptor nicotinic alpha 4 subunit): biochemical pActivity 5.08
- KCNH2 (potassium voltage-gated channel subfamily H member 2): biochemical pActivity 5.86
- NR1I2 (nuclear receptor subfamily 1 group I member 2): biochemical pActivity 5.25
- OPRK1 (opioid receptor kappa 1): biochemical pActivity 5.2
